Gene set: anion channel activity (GO:0005253)
Species: Drosophila melanogaster
Database: FlyEnrichr library GO Molecular Function 2018
Set type: genes annotated to a Gene Ontology molecular function

Genes (21):
alka ClC-c GPHR pHCl-2 Prestin CG6927 ClC-b Best4 CG3638 tty Best2 Clic Best1 SecCl Best3 HisCl1 ClC-a ort Porin2 porin GluClalpha
